Organism: Mus musculus
Source: miEAA, GO Annotations indirect mature

microRNAs (57):
mmu-let-7a-5p, mmu-let-7b-5p, mmu-let-7c-5p, mmu-let-7d-5p, mmu-let-7e-5p, mmu-let-7f-5p, mmu-let-7g-5p, mmu-let-7i-5p, mmu-miR-10a-5p, mmu-miR-10b-5p, mmu-miR-1190, mmu-miR-125b-5p, mmu-miR-139-5p, mmu-miR-15a-5p, mmu-miR-15b-5p, mmu-miR-16-5p, mmu-miR-1906, mmu-miR-1907, mmu-miR-1952, mmu-miR-195a-5p, mmu-miR-1961, mmu-miR-1968-5p, mmu-miR-214-3p, mmu-miR-218-5p, mmu-miR-223-3p,
mmu-miR-290a-5p, mmu-miR-292a-5p, mmu-miR-297a-5p, mmu-miR-298-5p, mmu-miR-302a-3p, mmu-miR-3065-5p, mmu-miR-3082-5p, mmu-miR-3086-3p, mmu-miR-3091-5p, mmu-miR-30a-5p, mmu-miR-30c-5p, mmu-miR-30e-5p, mmu-miR-322-5p, mmu-miR-339-5p, mmu-miR-343, mmu-miR-3473c, mmu-miR-363-5p, mmu-miR-466d-5p, mmu-miR-466i-5p, mmu-miR-466k, mmu-miR-466l-5p, mmu-miR-497a-5p, mmu-miR-5135, mmu-miR-665-3p, mmu-miR-698-3p,
mmu-miR-706, mmu-miR-709, mmu-miR-759, mmu-miR-761, mmu-miR-876-5p, mmu-miR-883a-5p, mmu-miR-98-5p

microRNA set: trophoblast giant cell differentiation (GO:0060707)
